Organism: Candida albicans SC5314
Source: Gene Ontology annotations
Aspect: biological process
Evidence codes: IEA electronic annotation; IMP mutant phenotype

Genes annotated directly (5):
- MIG1 (transcription factor): acts upstream of or within, IMP PMID:11737641
- SDH8: acts upstream of or within, IMP PMID:39403939
- NCE103 (carbonate dehydratase): acts upstream of or within, IEA
- MCU1 (Mcu1p): acts upstream of or within, IMP PMID:25626172
- MIR1 (Mir1p): acts upstream of or within, IMP PMID:40083413

GO term: carbon utilization
A series of processes that forms an integrated mechanism by which a cell or an organism detects the depletion of primary carbon sources and then activates genes to scavenge the last traces of the primary carbon source and to transport and metabolize alternative carbon sources such as carbon dioxide or carbonic acid. The utilization process begins when the cell or organism detects carbon levels, includes the activation of genes whose products detect, transport or metabolize carbon-containing substances, and ends when carbon is incorporated into the cell or organism's metabolism.
Identifier: GO:0015976
Synonyms: carbon utilization by utilization of organic compounds; heterotrophy
Parent terms: is a response to nutrient levels
